# Skeletal muscle cell, Skeletal muscle, Rhabdomyosarcoma

Organism: Homo sapiens
Source: CellMarker 2.0
Tissue: Skeletal muscle
Condition: Rhabdomyosarcoma

Marker genes (4):
- MYBPH (myosin binding protein H): experiment (PMID 33627785)
- MYL1 (myosin light chain 1): experiment (PMID 33627785)
- TNNC2 (troponin C2, fast skeletal type): experiment (PMID 33627785)
- TNNI1 (troponin I1, slow skeletal type): experiment (PMID 33627785)

Cell Ontology: CL:0000188
Papers: FOXF1 is required for the oncogenic properties of PAX3-FOXO1 in rhabdomyosarcoma. Oncogene 2021 (PMID 33627785)
